KRTAP19-1 (Homo sapiens): relations recorded in curated interaction databases

KRTAP19-1 interacts with APBB2 (IntAct) [PMID 32814053]; ATG9A (IntAct/BioGRID) [PMID 32296183]; ATXN1 (IntAct) [PMID 32814053]; BAHD1 (IntAct/BioGRID) [PMID 32296183]; BCL6 (IntAct/BioGRID) [PMID 32296183]; BHLHE40 (IntAct/BioGRID) [PMID 32296183]; C11orf87 (IntAct/BioGRID) [PMID 32296183]; CCDC120 (IntAct/BioGRID) [PMID 32296183]; CCDC24 (IntAct/BioGRID) [PMID 32296183]; CERK (IntAct/BioGRID) [PMID 32296183]; CYSRT1 (IntAct/BioGRID) [PMID 32296183]; DAZAP2 (IntAct/BioGRID) [PMID 32296183]; DNM2 (IntAct) [PMID 32814053]; DTX2 (IntAct/BioGRID) [PMID 32296183]; ENKD1 (IntAct/BioGRID) [PMID 32296183]; FAM168A (IntAct/BioGRID) [PMID 32296183]; FOXI1 (IntAct/BioGRID) [PMID 32296183]; HEMK1 (IntAct/BioGRID) [PMID 32296183]; HHEX (IntAct/BioGRID) [PMID 32296183]; INCA1 (IntAct/BioGRID) [PMID 32296183]; INO80B (IntAct/BioGRID) [PMID 32296183]; KPRP (IntAct/BioGRID) [PMID 32296183]; KRTAP15-1 (IntAct/BioGRID) [PMID 32296183]; MGAT5B (BioGRID) [PMID 32296183]; PATZ1 (IntAct/BioGRID) [PMID 32296183].
KRTAP19-1 interacts with PEF1 (IntAct/BioGRID) [PMID 32296183]; PEX26 (IntAct) [PMID 32814053]; PLAC8 (BioGRID) [PMID 32296183]; PLSCR4 (IntAct/BioGRID) [PMID 32296183]; PROP1 (IntAct/BioGRID) [PMID 32296183]; PRR20A (BioGRID) [PMID 32296183]; PRR20B (BioGRID) [PMID 32296183]; PRR20C (BioGRID) [PMID 32296183]; PRR20D (IntAct/BioGRID) [PMID 32296183]; PRR20E (BioGRID) [PMID 32296183]; PSMB1 (IntAct/BioGRID) [PMID 32296183]; PSMB2 (IntAct/BioGRID) [PMID 32296183]; RBPMS (IntAct/BioGRID) [PMID 32296183]; RHBG (IntAct/BioGRID) [PMID 32296183]; RNF44 (IntAct/BioGRID) [PMID 32296183]; RUSC1 (IntAct/BioGRID) [PMID 32296183]; SMN1 (IntAct) [PMID 32814053]; SMN2 (IntAct) [PMID 32814053]; SNRPB (IntAct/BioGRID) [PMID 32296183]; TEKT4 (IntAct/BioGRID) [PMID 32296183]; TLX3 (IntAct/BioGRID) [PMID 32296183]; TOR1A (IntAct) [PMID 32814053]; VENTX (IntAct/BioGRID) [PMID 32296183]; VGLL3 (IntAct/BioGRID) [PMID 32296183]; ZC3H10 (IntAct/BioGRID) [PMID 32296183].
KRTAP19-1 interacts with ZIC1 (IntAct/BioGRID) [PMID 32296183]; ZNF414 (IntAct/BioGRID) [PMID 32296183]; ZNF503 (IntAct/BioGRID) [PMID 32296183].